Organism: Homo sapiens
Source: ChEA3 tissue library, heart
Content: genes co-expressed with the factor in samples of this tissue

Co-expressed genes (300):
BRPF1, LIMK1, SMCR8, USP19, MRI1, CC2D1A, SIPA1L3, TONSL, GMIP, GPN2, CLCN2, ZFR2, TRPV4, ZFP64, SMOX, TWIST1, ARHGAP8, AMDHD1, MFSD2B, INPP5F, ANKMY1, AP1G1, CFAP46, ZNF114, NFKBIB,
RNASE10, SLC25A10, RNF212, KIF18B, ZNF419, KLK10, C21orf58, KCNAB3, IFT20, NEK2, MRTFA, PCDHA9, SGO2, FAM161A, EEF1A1P4, IKBKE, DEF6, RAP1GAP, GNG3, DDX25, FUT3, SLC16A2, EMC4, TDRD12, ARSK,
TAOK2, STAR, HERPUD2, PROSER3, PRKD3, CACNA1B, TSR3, POLN, STAP2, ABC7-42404400C24.1, AK7, MTBP, FHDC1, SLC27A5, ELAPOR1, AP1S3, MS4A4E, MAP3K15, CASP8, CD70, CATSPERG, SLC6A11, DYNC2LI1, MPZL3, ADARB1,
AP003068.18, ATF6B, ACTG1P9, KRT8P11, LRTOMT, GSDMA, SWSAP1, CCL28, KRT18P59, RP11-820K3.3, DISP1, ACER3, ABCC2, OTOG, RAET1K, CNBD2, KCNV2, PNPLA1, B3GALT1, SPATA21, KB-1980E6.2, TGFA, ERICH1, TTPA, FRMPD2B,
RPS11P6, CFAP74, HSP90AA2P, PSG6, CXCL16, FAM9B, RPSAP69, RP11-270M14.1, TYW5, ETF1P2, SPATA31C1, SLC51A, LAX1, SULT1C4, RP11-1016B18.1, ACBD7, RP13-130D24.1, RPL21P135, ARHGAP42P4, RP11-331G2.6, CPB2, PDILT, TP53AIP1, KLF2P4, PKMP5,
RPSAP5, GAPDHP20, RP11-52B19.10, SCML4, HMGB1P8, SHC1P2, ST7L, RP11-98P2.1, CKAP2P1, SLC25A38P1, PATE1, PPP1R26P2, AGGF1P3, C12orf76, RGS8, GFRAL, ZNF585A, AC083899.1, USP9YP3, ZNF677, TNRC18P3, DUX4L19, CHIAP2, KRT76, UGT1A10,
KRTAP5-5, RP11-15H7.2, AC009518.2, OR14C36, SIGLEC21P, RP11-72M10.8, OR7D1P, OR11H6, UPP2, RP11-28O3.1, RP11-294C11.8, DDX6P2, AC008686.1, OPN1MW, AC007551.2, RP11-160H12.3, CLLU1, RAET1E, ZNF33CP, UBASH3A, CAMK1G, TSSK1A, ANKRD36BP2, EVPL, PSTPIP1,
SLC9A4, CIROZ, MZB1, C4orf36, RP11-334E6.2, SLC7A14, RP3-499B10.3, C1orf216, FAM90A24, CEP76, PSMG3, SLC26A8, PRELID3A, SDR42E1, RIMKLBP2, ZNF253, TULP2, IL1R2, ZCWPW2, MGMT, TENM1, TEX101, NABP2, RP11-402K9.1, ARHGEF39,
OTOA, NIBAN3, AP3D1, MROH8, FCGR3B, SEC14L6, INIP, MUC20P1, GALR1, SPC25, CEP41, GCM1, RP11-386I23.1, DCAF16, RPS6KA5, GALK2, TREM1, NTRK3, MAGIX, MDS2, MANSC1, PLEKHD1, FBXO24, KCNC2, SLIRP,
PPP6C, APOBEC3G, PKN1, GCNT3, CD101, P2RX3, MMP8, C16orf95, SLC38A11, ZNF765, SLC36A4, KCNJ10, ASB7, MUC13, TMEM191C, RP11-212P7.1, RELB, MPPED1, SCNN1A, ZBTB40, DLGAP1, DPF2, TSPAN19, ADH4, CCDC125,
OLFM2, TAF8, ZNF556, PRDM7, ASF1B, RP11-526A4.1, YRDC, ZNF724, CDH15, DCDC1, VRK2, TSSC2, CTD-3105H18.18, TNFRSF9, KRT15, NOS2P3, BMP8B, SGK3, SLC35E3, PSMD12, MAP1LC3C, IGSF1, GSG1, SANBR, TRPV1,
THADA, CCDC136, DHODH, RP11-586D19.1, USP54, RP11-345J4.3, TCFL5, C16orf89, CNTN1, CD40, PGS1, COQ7, NME6, PLD6, FRMPD1, SDCCAG8, SS18L1, CTRL, NT5DC3, ATP10B, TMEM68, IL7R, ZNF83, NEIL3, CINP

Transcription factor: ZNF687 (zinc finger protein 687)
